alanine-tRNA ligase activity
Candidozyma auris, Gene Ontology annotations

Catalysis of the reaction: ATP + L-alanine + tRNA(Ala) = AMP + diphosphate + L-alanyl-tRNA(Ala).

Identifier: GO:0004813
Synonyms: alanyl-tRNA synthetase activity
Parent terms: is a aminoacyl-tRNA ligase activity
Aspect: molecular function
Evidence codes: IEA electronic annotation

Genes annotated directly (3):
- CJI97_004088: enables, IEA
- B9J08_003934: enables, IEA
- CJI97_001484: enables, IEA
